Organism: Drosophila melanogaster
Source: Alliance of Genome Resources curated wild-type expression

Genes expressed here (2):
- ham (hamlet): (embryonic stage 14, RNA in situ) PMID:12193790; (embryonic stage 17, immunohistochemistry) PMID:12193790; 10 more
- ap (apterous): (embryonic stage, in situ reporter) PMID:1524829

Structure: embryonic abdominal dorsal sensory organ precursor cluster
Any embryonic dorsal sensory organ precursor cluster (FBbt:00059182) that is part of some abdominal segment (FBbt:00000021).
Identifier: FBbt:00001190
Parent terms: is a embryonic dorsal sensory organ precursor cluster; part of embryonic abdominal segment; part of embryonic nervous system of abdomen
